Organism: Mus musculus
Source: Gene Ontology annotations
Aspect: biological process
Evidence codes: IDA direct assay; IMP mutant phenotype

Genes annotated directly (2):
- Samd8 (sterile alpha motif domain containing 8): acts upstream of or within, IDA PMID:25667419; IMP PMID:25667419
- Sgms2 (sphingomyelin synthase 2): acts upstream of or within, IMP PMID:25667419

GO term: ceramide phosphoethanolamine biosynthetic process
The chemical reactions and pathways resulting in the formation of ceramide phosphoethanolamine.
Identifier: GO:1905373
Synonyms: ceramide phosphoethanolamine anabolism; ceramide phosphoethanolamine biosynthesis; ceramide phosphoethanolamine formation; ceramide phosphoethanolamine synthesis
Parent terms: is a phospholipid biosynthetic process; is a sphingolipid biosynthetic process
